GO term: negative regulation of small GTPase mediated signal transduction
Species: Macaca mulatta
Database: Gene Ontology annotations
Description: Any process that stops, prevents, or reduces the frequency, rate or extent of small GTPase mediated signal transduction.
Identifier: GO:0051058
Synonyms: down regulation of small GTPase mediated signal transduction; down-regulation of small GTPase mediated signal transduction; downregulation of small GTPase mediated signal transduction; negative regulation of small GTPase-mediated signal transduction
Parent terms: is a regulation of small GTPase mediated signal transduction; is a negative regulation of intracellular signal transduction
Regulates: negatively regulates small GTPase-mediated signal transduction
Child terms with annotated genes: negative regulation of Rac protein signal transduction (3); negative regulation of Rho protein signal transduction (14); negative regulation of Ras protein signal transduction (20)
Aspect: biological process
Evidence codes: IBA biological aspect of ancestor; IEA electronic annotation

Genes annotated directly (2):
- ARHGAP25 (Rho GTPase activating protein 25): involved in, IBA; IEA
- SH3BP1 (SH3 domain binding protein 1): involved in, IEA; IBA

Genes annotated directly: involved in, IBA (5):
- ARHGAP17 (Rho GTPase activating protein 17)
- ARHGAP22 (Rho GTPase activating protein 22)
- ARHGAP29 (Rho GTPase activating protein 29)
- ARHGAP45 (Rho GTPase activating protein 45)
- GMIP (GEM interacting protein)

Genes annotated directly: involved in, IEA (6):
- CYRIB (CYFIP related Rac1 interactor B)
- CGNL1 (cingulin like 1)
- ARHGAP12 (Rho GTPase activating protein 12)
- CD2AP (CD2 associated protein)
- SLIT2 (slit guidance ligand 2)
- CSNK1E (casein kinase 1 epsilon)

Further genes annotated to more specific terms (37):
- HEG1 (heart development protein with EGF like domains 1)
- SPRY4 (sprouty RTK signaling antagonist 4)
- RASAL1 (RAS protein activator like 1)
- EPHB2 (EPH receptor B2)
- MFN2 (mitofusin 2)
- ARHGAP44 (Rho GTPase activating protein 44)
- LZTR1 (leucine zipper like post translational regulator 1)
- SPRY1 (sprouty RTK signaling antagonist 1)
- KANK1 (KN motif and ankyrin repeat domains 1)
- SCAI (suppressor of cancer cell invasion)
- ARHGAP30 (Rho GTPase activating protein 30)
- KCTD13 (potassium channel tetramerization domain containing 13)
- FBP1 (fructose-bisphosphatase 1)
- MYOC (myocilin)
- ARHGAP24 (Rho GTPase activating protein 24)
- F7HJH1
- TAF9 (TATA-box binding protein associated factor 9)
- STMN3 (stathmin 3)
- MAPKAP1 (MAPK associated protein 1)
- RASA2 (RAS p21 protein activator 2)
- WNT4 (Wnt family member 4)
- TNFAIP1 (TNF alpha induced protein 1)
- SYNGAP1 (synaptic Ras GTPase activating protein 1)
- RASA3 (RAS p21 protein activator 3)
- DLC1 (DLC1 Rho GTPase activating protein)
- FLCN (folliculin)
- SPRY3 (sprouty RTK signaling antagonist 3)
- CUL3 (cullin 3)
- STAMBP (STAM binding protein)
- NUP62 (nucleoporin 62)
- KCTD10 (potassium channel tetramerization domain containing 10)
- DAB2IP (DAB2 interacting protein)
- CHORDC1 (cysteine and histidine rich domain containing 1)
- RASAL3 (RAS protein activator like 3)
- RASA4B (RAS p21 protein activator 4B)
- TGFB2 (transforming growth factor beta 2)
- SPRY2 (sprouty RTK signaling antagonist 2)
